thymus adenocarcinoma
Homo sapiens, Harmonizome dataset DISEASES Text-mining Gene-Disease Association Evidence Scores

A thymic carcinoma that derives_from epithelial cells of glandular origin. (Human Disease Ontology, DOID_4923)

Set type: disease
Association: gene-disease associations from automated text-mining of biomedical literature
Measurement: association by text-mining

Genes (10):
TXNL1 NAPSA CDX2 CD5 KRT20 KRT7 PTGER4 CALB2 MUC2 TG
